Transcription factor: ZNF497 (zinc finger protein 497)
Species: Homo sapiens
Database: ChEA3 tissue library, lymphatic
Content: genes co-expressed with the factor in samples of this tissue

Co-expressed genes (300):
MOB3A, ANKRD39, CCDC97, TSTD1, USP21, DHPS, CYB561D2, NUTM2G, IGFLR1, HSH2D, RBM14, ZNF687, SH3BGRL3, WRAP53, SYNGR3, MAST3, NBR2, ARSA, ZNF16, RP11-526D8.11, UCP2, C19orf25, CATSPER2P1, FIBP, POP4,
PIGU, POC1B, TAPBP, STAMBPL1, QTGAL, TGDS, GALNS, RABIF, SEC22A, CCNDBP1, BCAS2P2, RPUSD3, NUP62, RAC2, VTI1A, SLC24A2, WDR73, PIM2, GUSBP5, CASP9, TTC31, SLC25A35, CD53, FAM50B, PPCDC,
ZNF764, AP1M1, TAMM41, E2F3P1, ABCC10, CA5BP1, SMPD2, TMEM156, TMEM223, IL2RG, IL12RB1, THAP12P9, DCAF11, ACP6, C10orf88, NUDT5, GYS1, NCR3, SPDYE9, NPRL2, B3GALT4, LRRTM4, SLC61A1, VRK3, C18ORF21,
ACOT8, MPV17L2, GEMIN7, UPK3BP1, VAMP1, CRYBB2P1, TOMM20P2, RNF121, TMEM40, TEC, HIF1AN, JAK3, TMED4, FICD, TREX1, CD58, JAGN1, ZNF691, MARS2, LBHD1, DPF2, RP11-402J7.2, METTL22, SPDYE11, RP11-667M19.9,
SLC3A1, PLD6, HPS1, STXBP2, FAM120B, SNAP47, C1orf159, MPG, LPXN, TXK, YIF1B, TMPPE, AC013264.1, CENPL, GPR68, EIPR1, EEFSEC, NUDT16L1, IRF5, B9D2, MTCO1P11, PEX16, CRACR2A, CYBC1, TRAPPC11,
PLEKHN1, C5orf58, SPDYE21, RHOG, ZSCAN25, CLDND1, CKLF-CMTM1, SPDYE8, AC093162.5, ADAM8, RP11-927P21.7, PSME2, COMMD5, KAT7, RPA2, RASSF7, ZC2HC1C, RNF157, TNF, FDXACB1, POLH, VPS33B, RP4-742C19.12, LSM10, COPS5,
UNC119, POLR3E, CIDECP1, TMEM179B, KCNAB2, WRAP73, EXOG, RP11-599B13.6, PTPRCAP, TADA1, ARHGAP9, SLC37A1, RRP8, DRG2, SELPLG, GIT2, EMBP1, GNGT1, TBCC, RP11-295B17.6, STK17B, IL16, SPIN3, CNOT9, TMC6,
ABHD15, CDK2AP2, UBAC2, PIK3CD, PCIF1, PARP11, ATP5MC2P3, SMUG1, WASH4P, ACTG1P21, RORC, ZNF292, CYTIP, MTND5P2, EEF1E1, LINGO4, SLC35F6, AP1G2, SF3A3P2, AC096582.9, LAT2, TMEM79, SCYL3, TEX30, CEP72,
ID2, ACTBP1, UBIAD1, BORCS8, OSTF1, PTPN7, SLFN12L, NDUFS8, WDR83OS, USP9YP3, NCR1, COMMD7, CHRNB1, PSME2P2, PHYKPL, CKLF, FCER1G, CENPCP1, FXYD5, GPR83, NSUN5, RNASEK, AC007163.1, STAT4, FASLG,
PIGS, CLEC16A, TSPAN31, RP11-452D12.1, GPR132, UBE3B, FGD3, TRAFD1, POLR2G, SHLD1, EXOSC7, XKR6, ATG13, STAG3L4, PNKP, TMEM116, AK3P5, MYO1G, RP5-867C24.1, HCFC1, TRABD, ARIH2OS, IGHEP2, ARSK, MTND4P14,
TOR1A, ARPC4, SRI, APBA3, TMEM229B, GAB3, WDR54, THEM5, UEVLD, ALG6, BMP8B, HACL1, GOT2P3, RAB39B, TAP1, PRSS40A, CD300LD, RP11-254B13.4, TBCB, ACP7, GALT, CD52, CYREN, AC002398.9, DTX2,
MINAR2, COX10, RNF207, MTMR8, INSL3, PRAM1, PIGH, TNFRSF18, KHDC1, NCF4, NRM, BACC1, UFD1, RP11-111M22.2, HDAC8, SYNRG, TRAPPC4, RP11-468E2.4, MRPL48, DERL2, ATF7IP2, ASB8, TDRD12, COMMD4, CD96
